Organism: Homo sapiens
Source: Harmonizome dataset HMDB Metabolites of Enzymes
Set type: metabolite
Association: protein-metabolite associations by manual literature curation
Measurement: association by literature curation

Genes (34):
- CES1 (carboxylesterase 1)
- CD36 (CD36 molecule (CD36 blood group))
- APOA5 (apolipoprotein A5)
- DGAT1 (diacylglycerol O-acyltransferase 1)
- DGAT2 (diacylglycerol O-acyltransferase 2)
- CPT1A (carnitine palmitoyltransferase 1A)
- APOE (apolipoprotein E)
- MTTP (microsomal triglyceride transfer protein)
- APOB (apolipoprotein B)
- LIPG (lipase G, endothelial type)
- MOGAT1 (monoacylglycerol O-acyltransferase 1)
- PLB1 (phospholipase B1)
- PNLIPRP1 (pancreatic lipase related protein 1)
- PNPLA3 (patatin like domain 3, 1-acylglycerol-3-phosphate O-acyltransferase)
- CPT1B (carnitine palmitoyltransferase 1B)
- MGLL (monoglyceride lipase)
- CPT2 (carnitine palmitoyltransferase 2)
- LPL (lipoprotein lipase)
- P4HB (prolyl 4-hydroxylase subunit beta)
- LIPA (lipase A, lysosomal acid type)
- CEL (carboxyl ester lipase)
- APOA1 (apolipoprotein A1)
- PNLIP (pancreatic lipase)
- MOGAT2 (monoacylglycerol O-acyltransferase 2)
- LIPF (lipase F, gastric type)
- PNPLA4 (patatin like domain 4, phospholipase and triacylglycerol lipase)
- APOC3 (apolipoprotein C3)
- LIPC (lipase C, hepatic type)
- SLC27A1 (solute carrier family 27 member 1)
- MOGAT3 (monoacylglycerol O-acyltransferase 3)
- PNLIPRP2 (pancreatic lipase related protein 2 (gene/pseudogene))
- LIPE (lipase E, hormone sensitive type)
- CETP (cholesteryl ester transfer protein)
- APOA4 (apolipoprotein A4)

Gene set: TG(14:0/22:2(13Z,16Z)/22:6(4Z,7Z,10Z,13Z,16Z,19Z))
Link: http://www.hmdb.ca/metabolites/HMDB42689
